Organism: Rattus norvegicus
Source: miEAA, GO Annotations indirect mature

microRNAs (1):
rno-miR-542-3p

microRNA set: T cell receptor complex (GO:0042101)
